Set: KLRC2
Species: Homo sapiens
Database: Harmonizome dataset Pathway Commons Protein-Protein Interactions
Description: killer cell lectin-like receptor subfamily C, member 2. Natural killer (NK) cells are lymphocytes that can mediate lysis of certain tumor cells and virus-infected cells without previous activation. They can also regulate specific humoral and cell-mediated immunity. NK cells preferentially express several calcium-dependent (C-type) lectins, which have been implicated in the regulation of NK cell function. The group, designated KLRC (NKG2) are expressed primarily in natural killer (NK) cells and encodes a family of transmembrane proteins characterized by a type II membrane orientation (extracellular C terminus) and the presence of a C-type lectin domain. The KLRC (NKG2) gene family is located within the NK complex, a region that contains several C-type lectin genes preferentially expressed on NK cells. KLRC2 alternative splice variants have been described but their full-length nature has not been determined. [provided by RefSeq, Jul 2008] (NCBI Entrez Gene Database, 3822)
Link: http://www.ncbi.nlm.nih.gov/gene/3822
Set type: interacting protein
Association: protein-protein associations from low-throughput or high-throughput protein-protein interaction data
Measurement: association by data aggregation

Genes (92):
ABI1, ABI2, AKT1, AKT2, AKT3, BAIAP2, BCR, BRK1, BTK, CD247, CD28, CD3G, CD80, CD86, CEP43, CNTRL, CPSF6, CUX1, CYFIP2, FBP1, FCGR1A, FCGR2A, FCGR3A, FGF1, FGF10,
FGF16, FGF17, FGF18, FGF19, FGF2, FGF20, FGF22, FGF23, FGF3, FGF4, FGF5, FGF6, FGF7, FGF8, FGF9, FGFR1, FGFR1OP2, FGFR2, FGFR3, FGFR4, FYN, GAB1, GAB2, GRAP2, GRB2,
HLA-E, IGHG1, IGHG2, IGHG3, IGHG4, IGKC, IGKV1-5, IGKV4-1, IGLC1, IGLC2, IGLC3, IGLC6, ITK, KL, KLB, KLRD1, LAT, LAT2, LCK, LCP2, LRRFIP1, MYO18A, NCKAP1, PDPK1, PLCG1,
PLCG2, RAC1, RHOA, SHC1, SOS1, SYK, TEC, TRIM24, TXK, TYROBP, VAV1, VAV2, VAV3, WASF1, WASF2, WASF3, ZMYM2
